Disease: Abdominal symptom
Species: Homo sapiens
Database: DisGeNET, all sources
UMLS: C0740651
Class: Sign or Symptom

Score 0.1 to 0.3 (6):
GNAS, MEN1, PRNP, STX16, GCM2, CDC73

Score below 0.1, mostly text-mined (11):
TNF, AGA, OPN1SW, SERPING1, GNB3, PAEP, PYY, TGM2, TNFRSF1A, TPH1, TRPV1
